Myotonic Disorders
Homo sapiens, DisGeNET, all sources

UMLS: C0553604
Class: Disease or Syndrome

Score 0.3 or more (1):
SCN4A

Score 0.1 to 0.3 (2):
- HSPG2 (heparan sulfate proteoglycan 2)
- MBNL1 (muscleblind like splicing regulator 1)

Score below 0.1, mostly text-mined (6):
- CLCN1 (chloride voltage-gated channel 1)
- DMPK (DM1 protein kinase)
- MAPT (microtubule associated protein tau)
- CCT3 (chaperonin containing TCP1 subunit 3)
- CNBP (CCHC-type zinc finger nucleic acid binding protein)
- LINC01672 (long independently transcribed non-coding RNA 1672)
